gonadotropin-releasing hormone receptor activity
Homo sapiens, Gene Ontology annotations

Combining with gonadotropin-releasing hormone to initiate a change in cell activity. Gonadotropin-releasing hormone (GnRH) is a peptide hormone responsible for the release of follicle-stimulating hormone (FSH) and luteinizing hormone (LH) from the anterior pituitary. GnRH is synthesized and released by the hypothalamus.

Identifier: GO:0004968
Synonyms: GnRH receptor activity; gonadotrophin-releasing hormone receptor activity
Parent terms: is a G protein-coupled receptor activity; is a protein-hormone receptor activity
Aspect: molecular function
Evidence codes: IBA biological aspect of ancestor; IDA direct assay; IEA electronic annotation

Genes annotated directly (3):
- GNRHR2 (gonadotropin releasing hormone receptor 2 (pseudogene)): enables, IBA
- GPR173 (G protein-coupled receptor 173): enables, IBA; IEA
- GNRHR (gonadotropin releasing hormone receptor): enables, IDA PMID:8386108; IBA
